Organism: Homo sapiens
Source: miEAA, miRPathDB GO Biological process mature

microRNAs (1):
- hsa-miR-326

microRNA set: negative regulation of immature T cell proliferation in thymus
